Organism: Arabidopsis thaliana
Source: Gene Ontology annotations
Aspect: molecular function
Evidence codes: IBA biological aspect of ancestor; IDA direct assay; IEA electronic annotation; IPI physical interaction; ISS sequence or structural similarity

Genes annotated directly (10):
- AIP3 (ABI3-interacting protein 3): enables, IDA PMID:32396196
- AT3G03773 (HSP20-like chaperones superfamily protein): enables, IDA PMID:20349287; IEA; IBA
- AT4G02450 (HSP20-like chaperones superfamily protein): enables, IDA PMID:20349287; IEA; IBA
- Hop1 (stress-inducible protein): enables, ISS; IBA
- Hop2 (stress-inducible protein): enables, ISS; IBA
- Hop3 (stress-inducible protein): enables, ISS; IBA
- PBS2 (cysteine and histidine-rich domain-containing protein RAR1): enables, IPI with HSP81-2 PMID:14592967; IBA; IEA
- PFD6 (prefoldin 6): enables, IDA PMID:32396196
- TPR1: enables, IPI with HSP81-2 PMID:20856808
- TPR2: enables, IPI with HSP81-2 PMID:20856808; IEA; IBA

GO term: Hsp90 protein binding
Binding to Hsp90 proteins, any of a group of heat shock proteins around 90kDa in size.
Identifier: GO:0051879
Synonyms: Hsp90 binding; Hsp90 class protein binding
Parent terms: is a heat shock protein binding
